Organism: Homo sapiens
Source: Harmonizome dataset NURSA Protein Complexes
Set type: protein complex
Association: protein-protein complex associations by identification of protein in complex recovered using IP-MS
Measurement: protein complex by immuno-precipitation followed by mass spectrometry

Genes (298):
SYMPK, H1-1, RPS7, HNRNPAB, UBP1, H2BC10, EXOSC9, RPL13A, RALY, RPL23A, EEF1A1, DCD, RPL23, ENO2, CLCF1, RPL7A, TUBB4B, SRRT, HNRNPA2B1, TAGLN3, RPL7, HNRNPM, SMARCD3, SMARCC2, SRSF3,
DDX50, ATP1A1, AFTPH, KARS1, HNRNPF, RBM39, KPNB1, ACTL6A, RPL13, GAR1, RPL15, HSP90AB1, NONO, BCL7A, GTF2I, HNRNPA3, RPL11, GTF3C2, ELOB, FHOD1, EIF3A, RPS11, HDAC2, MVP, EXOSC6,
SRP14, DDX18, WDHD1, HNRNPA1, TMPO, XRCC1, FIP1L1, LUC7L3, TKT, HSPB1, AP2B1, SNRPE, PPIB, FBLL1, TCOF1, RPLP0, DPF2, CHD4, PCMTD1, ELAVL1, PFKFB3, S100A7, EPRS1, IMP3, RARS1,
WWP2, PSME3, SMC2, IKBKE, DNMBP, WDR5, PHF10, RFC2, DDX5, SRSF7, SPTAN1, RRBP1, SF3B3, ACLY, RPL12, CALML5, DSG1, ILF3, TUBB, CPSF7, C4B, JUP, RBM14, TUBA1C, BRD7,
RPS4Y1, FHL3, PRPF6, SASS6, LIG3, RPS3, CLTC, RAB2A, NHP2, PRDX1, CDC5L, CPSF6, TANK, DDX17, TUBA1B, EIF3B, TRIP12, ARID1A, DCTN1, DHX15, RPL17P39, MDC1, KPNA2, RPL28, RPL10A,
SMARCB1, SMARCA2, ATP1A2, HSPA2, CC2D1A, EEF1A2, RPL14, PARP1, PRPF8, SPTBN1, DSP, RBM15, ACIN1, EIF2S1, MKI67, SMARCE1, HSPA6, NPM1, TOP2A, UBTF, LYZ, RPS9, MYH9, TOP1MT, HSP90AA1,
TXLNA, NUMA1, GAPDH, NCOA2, CSTA, ERH, RPL30, HNRNPA0, SRBD1, FLG2, CLTCL1, HSPA8, EIF3CL, HSPA5, CPSF1, SRSF1, ARID2, MYL12A, MEA1, FASN, RPS16, RALGAPA1, P3H1, RPS6, EXOSC1,
CIZ1, TOP2B, UBA52, ACTC1, NOLC1, PCMT1, TAGLN2, UBR5, SMARCD2, HSPA1B, PPP1CB, PCBP1, EFTUD2, RPL6, BCL7C, RPS8, RFC1, RAB5C, RFC5, CCDC91, EEF1D, RPS15A, RPS4X, EXOSC10, PDCD11,
DHX9, ACTG1, RPL22, RPL27, LMNA, RPL35A, FLNC, RPLP2, NOS1AP, U2AF1, IQGAP1, PABPC1, TBK1, LRRC1, H2AC8, SLTM, ACTB, HNRNPC, RPS18, RPL18, RIF1, EXOSC7, NUCLEOLIN, DYNLL2, RPL24,
RFC4, RPL8, NAT10, ARID1B, HNRNPU, DIAPH1, PBRM1, S100A7A, TUBB2A, BCL9L, HNRNPD, AIMP1, SRRM2, CCAR2, NOP10, S100A9, MATR3, HNRNPR, RPL31, TOP1, RPS13, DDX52, HSPA9, NOP58, IARS1,
SNU13, DDX21, RPS27A, ITCH, SMARCD1, PCBP2, NUDT21, H1-3, FLNA, R3HDM1, RPS3A, SNRNP40, SNRPD3, ARMC7, FBL, THOC6, RPL21, RPS19, SMARCC1, DDB1, SMARCA4, SNRNP200, HSPA1L, C1orf226, VIM,
RPS14, SMARCA1, LDHA, H4C16, RPL3, TUBB6, CLCC1, RPS25, NOP56, VARS1, RPL4, RFC3, AP1B1, RUVBL2, DNAJB12, POLDIP3, ANXA2, SLC3A2, DKC1, CPS1, ALYREF, HRNR, TUBA3E

Set: BL437 (NCOA2)
